ZNF302 (zinc finger protein 302)
Homo sapiens, ChEA3 tissue library, upper GI

Content: genes co-expressed with the factor in samples of this tissue

Co-expressed genes (300):
NPM1P40, MAFF, LCMT2, PARD6B, KCNJ3, PRRG3, HEPACAM, GABBR2, SINHCAFP3, NCALD, GBP1P1, SDC3, PPM1N, SCIN, FAM107A, CHST5, PCDHB1, FGF23, PDGFA, AC006509.7, RP11-113I24.1, BTBD9, CNNM2, AC008810.1, AL135745.1,
CAMK2B, APOOL, RP11-325O24.5, CACNA1A, HNRNPA1P54, RIC8B, TIMM50, RP4-569D19.5, CTD-2062F14.2, DCUN1D3, ZNF397, DPPA4, SHOX, MYOG, RPGRIP1, ZNF280B, SLC60A2P1, NABP1, CD47, SYT14, SLC3A1, MTHFD2P1, GPR85, AC109486.1, MIX23,
BCDIN3D, DCD, UBTFL9, ZNF26, TRIM41, SCYL3, GCNT4, BICC1, GPM6A, TPH1, TTC39C, GDPGP1, USP8, ZNF70, ZNHIT1, RP11-93O17.2, PLCE1, SRGAP2B, RIT1, BTN3A2, SLC2A4, MIXL1, FADS3, ZNF268, FGF8,
ME2, SLC30A7, CPEB1, KLLN, WIPF3, PLD5, SRSF6, GTF2IP13, MIA2, NTNG1, TRABD2A, MTND1P23, PLEKHA3, CARD8, PCDHGA10, CNKSR2, ZBTB20, PPARA, SLC13A5, GJD2, RP11-354K4.1, PCNX2, TTC19, ARHGEF26, SPATA4,
FBXL18, RP11-229P13.2, AL355480.3, HSPA4, SIX3, NR6A1, RP11-290O12.1, OSBPL6, AC004057.1, LMOD3, SRGAP1, RP11-694O4.1, COL8A1, RP11-484L7.1, RP11-217O12.1, FOXP1, PTGIR, WNT3, SENP2, MSR1, YIPF4, SULT1A1, SPATA17, TMEM106B, KLHL34,
ZNF414, RNASEH2B, UBE2W, IREB2, BMPR1B, HS3ST1, ARID3A, RP11-617J18.1, CDIN1, ZNF426, ATP5F1A, PGBD4, GRIN2A, L2HGDH, HMGN1P14, ADAM17, GSTM3, SLX4IP, CHST12, NEUROD2, RP5-994D16.11, MLLT3, PPM1K, DNAJB5P1, SSH1,
RP11-179A10.2, RPSAP48, RGS12, FGF12, WDR43, RDH11, PRCP, RIC3, CCNI2, BTBD7P1, CDH6, MIMS1, RP11-628J14.1, EFR3B, TFDP2, SLITRK2, SENP5, TTC39B, ZNF688, AVL9, MRPS23, PSG2, SOX11, OR9Q1, RP11-331N16.1,
RPS6P7, AC008914.1, LRTM1, PSMB9, RAD52, RP11-101P17.14, ANK3, KCNJ2, MACC1, CADPS, AC073476.1, NMD3, RNF152, MMAB, GIGYF1, BROX, ATAD3C, DPP6, KAT7, RP11-38O23.4, CNTLN, CRB1, EYA1, ZNF100, TNRC6B,
ZNF121, ZNF7, ZNF83, TMTC3, UBXN6, PLA2G4C, PLA2R1, HS3ST3B1, RAB12, CHMP3, PTEN, RP11-154D6.2, USF1, RP11-24B13.2, RPS14P4, AC131056.6, LRRC37A, CTD-2299E8.1, SOCS2, RILPL1, RGS16, RP5-928E24.4, FBXO33, RAD54L2, BAP1,
ZNF527, ZSWIM1, AC000367.1, TRIM72, IL5RA, APOBEC3D, CYCSP35, SEZ6, TOX4, EEF1A1P41, ITGAX, TTPAL, SCAND2P, COX7B, SAG, B3GAT2, ORC6, ARID5B, ESRRB, GTF2H5, ASB8, SLC24A2, MTND3P25, REX1BD, PA2G4P1,
OPHN1, RP3-455H14.1, DSEL, TTC7B, GMFB, IFITM2, RBM22P2, EMX2, MTO1, TTC28, RAD51C, PIAS2, SLITRK4, UGT2B11, H3P6, MED19, MVP, SPTLC3, ANKRD1, FAM228B, STAG2, MSX1, Z97634.3, SCLY, LRRC69,
CCDC122, MINAR2, CXCL14, SPG7, ASB3, ASTN2, TULP4, RP11-480O10.2, ERCC4, TPT1P3, MAB21L3, TMEM212, ADH6, MIDEAS, KANK1, CYP46A1, GNRHR2, MT-ND4L, SENP7, MAST4, CCDC172, AHDC1, XAF1, KIAA1210, TMEM45A
